Organism: Mus musculus
Source: TFLink, small- and large-scale evidence

Targets (395):
4930524J08Rik, A3galt2, Abca16, Abcb1a, Abcg2, Acbd6, Acp6, Adamtsl1, Adgrb3, Adgrf5, Agps, Akr1c19, Alpk1, Alpl, Amot, Anapc5, Ankfn1, Ankrd55, Anks1b, Ap2a1, Apaf1, Apc, Appl2, Arfgef1, Arhgap28,
Arhgef4, Arid4b, Ark2n, Arl14epl, Arpc1a, Atg13, Atg2a, Atrn, Bank1, Bcl10, Bcl2l1, Bclaf1, Bmpr1a, Bmpr1b, Bnip2, Bsg, Btbd18, C8a, C8b, Ca2, Caln1, Camsap2, Cand2, Carns1, Castor2,
Ccdc180, Ccdc68, Ccdc85a, Ccdc9, Cckar, Ccl28, Ccr5, Ccr7, Cd63, Cdc42se2, Cdkn2c, Cebpe, Celf2, Cep350, Cfap251, Cfap69, Cfap73, Chchd7, Chd2, Chrna4, Clec4b1, Clstn3, Cnksr2, Cnot2, Cntn2,
Cntn5, Colq, Cope, Coro1a, Cpa6, Cpne4, Crhbp, Crp, Csmd2, Ct45a, Ctsj, Cul1, Cyp11b1, Cypt12, Dach2, Dclk1, Dclre1a, Ddx46, Dennd3, Dhx29, Dis3l2, Dkk1, Dlat, Dmgdh, Dnai7,
Drosha, Ednrb, Efcab10, Efcab3, Efcc1, Eif5, Epb41, Epha5, Etv6, Exosc3, Extl2, Fam131b, Fam184a, Fam221a, Fancl, Fbxl20, Fbxl3, Fbxl8, Fbxo33, Fbxw9, Fcho1, Fcmr, Fdx1, Fermt2, Fgf5,
Fggy, Fn1, Frmd4a, Gabbr1, Gapvd1, Gbp9, Gclm, Gcsam, Ggps1, Ghrh, Gimap1, Gm10198, Gm10577, Gm29394, Gm42669, Gmcl1, Gpbp1l1, Gphn, Gpr35, Gtf2e2, Gtf2ird1, Gtsf1, Hacd1, Hcn3, Hcrtr2,
Hdac10, Heg1, Hes1, Hic2, Hnrnpd, Hnrnpk, Hs3st1, Hsbp1l1, Hyal5, Icam1, Icam5, Ier5l, Igf2bp1, Igsf11, Il15ra, Il6, Insrr, Ints9, Ip6k1, Ipo8, Iqcb1, Irf8, Itgbl1, Itpkc, Jkamp,
Kcnb2, Kcnt2, Klhl28, Klhl32, Klk1b22, Kmo, Krtap14, Krtap19-5, Lbr, Lcp1, Lepr, Lgi2, Limch1, Lmo7, Lrif1, Lrrc1, Lrrc8c, Lrriq1, Lsm14a, Magix, Malsu1, Map3k7, Mapk1ip1, Marchf7, Mast4,
Mctp1, Mef2a, Meikin, Meis2, Mesp2, Metap1d, Mfn2, Mgst1, Mitf, Mmp13, Mmp16, Mmp9, Morc1, Morc2b, Mpdz, Mpp4, Mrpl13, Ms4a19, Mtbp, Muc19, N4bp2l1, Ncor2, Ndfip2, Neb, Necab2,
Nedd9, Nlrc3, Nox1, Nphp3, Nr0b2, Nr1i2, Nrxn1, Ntn4, Nup214, Nxt2, Olfm3, Oog4, Or4b1b, Or51k1, Or52h2, Or6d12, Osbpl1a, Pals1, Pan3, Paqr6, Pard3, Parg, Parp1, Pask, Pate1,
Pbk, Pcolce2, Pde4c, Pde7a, Pex1, Pex5, Pfkp, Pgap6, Phactr2, Pi4kb, Pigx, Pikfyve, Pip4k2a, Piwil4, Plag1, Plb1, Pld5, Plekhh3, Plekho1, Plod1, Por, Pparg, Ppfia1, Ppp1r12b, Ppp2r2d,
Prkch, Prkd3, Prom1, Prr5, Prss32, Prss47, Ptchd3, Ptprg, Ptprm, Qars1, Qtman, Rad54b, Rap1gap, Rbfox3, Rc3h2, Rela, Rerg, Retn, Rhox2f, Ric3, Rictor, Rln1, Rnf2, Rpl3, Rtn4rl2,
Ryr3, S100z, Scgb1b3, Scn9a, Scnn1a, Septin9, Setd2, Sfswap, Sgce, Sgms2, Shc1, Sirt6, Slamf1, Slc12a6, Slc38a3, Slc41a2, Slc45a4, Slc4a3, Slc51a, Smad3, Smarcc2, Smox, Snrnp200, Sowahd, Sox5,
Sp140l2, Spint5, Srebf1, Srp72, Srrm2, Srrm4, Stard9, Stk31, Stmn2, Stx6, Sult3a2, Synpo2, Tardbp, Tatdn2, Tenm2, Tesk2, Thop1, Thsd4, Thsd7b, Timp1, Tle6, Tmem131, Tmem165, Tmem38b, Tmem63b,
Tmem80, Tmtc1, Tnfaip2, Tnrc18, Tob1, Top2b, Tpr, Trabd, Trbv19, Trim44, Trp53, Trp53bp2, Tsen15, Tspan9, Tstd2, Ubn2, Uckl1, Ucp2, Ugt1a9, Uimc1, Uso1, Usp20, Usp9x, Utp6, Vdr,
Vezt, Vps37a, Vwde, Wnk2, Xkr4, Xpo6, Ybx2, Ythdc1, Zbtb38, Zbtb7c, Zfc3h1, Zfhx4, Zfp212, Zfp292, Zfp750, Zfp808, Zfp819, Zfp982, Zg16, Zhx1

Transcription factor: Sirt1 (sirtuin 1)
